# negative regulation of reactive oxygen species biosynthetic process (GO:1903427)

Organism: Homo sapiens
Source: miEAA, GO Annotations indirect mature

microRNAs (203):
hsa-miR-1-3p, hsa-miR-10a-5p, hsa-miR-10b-5p, hsa-miR-1180-3p, hsa-miR-1208, hsa-miR-1233-5p, hsa-miR-1234-3p, hsa-miR-124-3p, hsa-miR-1245a, hsa-miR-1249-5p, hsa-miR-1257, hsa-miR-129-5p, hsa-miR-1292-3p, hsa-miR-1304-3p, hsa-miR-1305, hsa-miR-1307-3p, hsa-miR-130a-3p, hsa-miR-130b-3p, hsa-miR-130b-5p, hsa-miR-135b-3p, hsa-miR-141-3p, hsa-miR-148b-3p, hsa-miR-149-5p, hsa-miR-150-5p, hsa-miR-15b-3p,
hsa-miR-16-5p, hsa-miR-17-3p, hsa-miR-17-5p, hsa-miR-1827, hsa-miR-186-3p, hsa-miR-186-5p, hsa-miR-193b-3p, hsa-miR-195-5p, hsa-miR-196a-5p, hsa-miR-196b-5p, hsa-miR-197-3p, hsa-miR-19a-3p, hsa-miR-19b-3p, hsa-miR-203a-3p, hsa-miR-21-5p, hsa-miR-2115-5p, hsa-miR-22-3p, hsa-miR-222-3p, hsa-miR-23a-3p, hsa-miR-25-3p, hsa-miR-25-5p, hsa-miR-26a-5p, hsa-miR-26b-5p, hsa-miR-27a-5p, hsa-miR-301a-3p,
hsa-miR-301b-3p, hsa-miR-3074-5p, hsa-miR-30c-1-3p, hsa-miR-30c-2-3p, hsa-miR-3117-3p, hsa-miR-3127-3p, hsa-miR-3169, hsa-miR-3192-5p, hsa-miR-324-5p, hsa-miR-331-3p, hsa-miR-335-3p, hsa-miR-335-5p, hsa-miR-33a-5p, hsa-miR-342-3p, hsa-miR-34a-5p, hsa-miR-34c-5p, hsa-miR-361-3p, hsa-miR-3666, hsa-miR-3671, hsa-miR-3674, hsa-miR-3689d, hsa-miR-3692-3p, hsa-miR-382-3p, hsa-miR-3929, hsa-miR-411-5p,
hsa-miR-412-3p, hsa-miR-424-5p, hsa-miR-4252, hsa-miR-4263, hsa-miR-4267, hsa-miR-4276, hsa-miR-4284, hsa-miR-4295, hsa-miR-431-5p, hsa-miR-432-5p, hsa-miR-4327, hsa-miR-4426, hsa-miR-4438, hsa-miR-4478, hsa-miR-4495, hsa-miR-449a, hsa-miR-449b-5p, hsa-miR-4537, hsa-miR-454-3p, hsa-miR-4638-5p, hsa-miR-4639-5p, hsa-miR-4647, hsa-miR-4649-3p, hsa-miR-4651, hsa-miR-4655-5p,
hsa-miR-4662b, hsa-miR-4671-3p, hsa-miR-4695-5p, hsa-miR-4699-3p, hsa-miR-4699-5p, hsa-miR-4722-3p, hsa-miR-4722-5p, hsa-miR-4724-5p, hsa-miR-4753-3p, hsa-miR-4755-3p, hsa-miR-4759, hsa-miR-4762-5p, hsa-miR-4768-3p, hsa-miR-4772-3p, hsa-miR-4779, hsa-miR-4793-3p, hsa-miR-485-5p, hsa-miR-5003-3p, hsa-miR-5006-5p, hsa-miR-508-5p, hsa-miR-5094, hsa-miR-5187-3p, hsa-miR-5190, hsa-miR-519c-3p, hsa-miR-519d-3p,
hsa-miR-544a, hsa-miR-548a-3p, hsa-miR-548ae-3p, hsa-miR-548ag, hsa-miR-548ah-3p, hsa-miR-548ai, hsa-miR-548aj-3p, hsa-miR-548am-3p, hsa-miR-548aq-3p, hsa-miR-548ar-3p, hsa-miR-548au-3p, hsa-miR-548az-3p, hsa-miR-548ba, hsa-miR-548d-5p, hsa-miR-548e-3p, hsa-miR-548f-3p, hsa-miR-548j-3p, hsa-miR-548x-3p, hsa-miR-5582-3p, hsa-miR-5586-5p, hsa-miR-5680, hsa-miR-5692a, hsa-miR-570-5p, hsa-miR-576-5p, hsa-miR-605-5p,
hsa-miR-607, hsa-miR-608, hsa-miR-6089, hsa-miR-615-3p, hsa-miR-627-3p, hsa-miR-640, hsa-miR-6507-5p, hsa-miR-6512-3p, hsa-miR-6513-3p, hsa-miR-661, hsa-miR-665, hsa-miR-6720-5p, hsa-miR-6727-3p, hsa-miR-6731-5p, hsa-miR-6741-3p, hsa-miR-6747-3p, hsa-miR-6749-3p, hsa-miR-6756-3p, hsa-miR-6756-5p, hsa-miR-6757-5p, hsa-miR-6766-5p, hsa-miR-6778-3p, hsa-miR-6778-5p, hsa-miR-6788-5p, hsa-miR-6797-5p,
hsa-miR-6806-5p, hsa-miR-6808-5p, hsa-miR-6814-5p, hsa-miR-6832-3p, hsa-miR-6840-3p, hsa-miR-6849-3p, hsa-miR-6851-5p, hsa-miR-6878-5p, hsa-miR-6884-5p, hsa-miR-6890-3p, hsa-miR-6893-5p, hsa-miR-7107-5p, hsa-miR-7150, hsa-miR-7160-5p, hsa-miR-766-3p, hsa-miR-769-3p, hsa-miR-7703, hsa-miR-8079, hsa-miR-8083, hsa-miR-8085, hsa-miR-888-5p, hsa-miR-9-3p, hsa-miR-9-5p, hsa-miR-92a-3p, hsa-miR-92b-3p,
hsa-miR-935, hsa-miR-940, hsa-miR-96-5p
